gray
Homo sapiens, Harmonizome dataset GeneRIF Biological Term Annotations

Set type: biological term
Association: gene-biological term associations from literature-supported statements describing functions of genes
Measurement: association by literature curation

Genes (60):
- BAK1 (BCL2 antagonist/killer 1)
- MAOA (monoamine oxidase A)
- TMEM132D (transmembrane protein 132D)
- TPH2 (tryptophan hydroxylase 2)
- IL1B (interleukin 1 beta)
- APOE (apolipoprotein E)
- P2RY12 (purinergic receptor P2Y12)
- MSRA (methionine sulfoxide reductase A)
- DTNBP1 (dystrobrevin binding protein 1)
- DRD2 (dopamine receptor D2)
- MSRB2 (methionine sulfoxide reductase B2)
- COMT (catechol-O-methyltransferase)
- CHRNA5 (cholinergic receptor nicotinic alpha 5 subunit)
- TREML1 (triggering receptor expressed on myeloid cells like 1)
- SLC1A2 (solute carrier family 1 member 2)
- GFI1B (growth factor independent 1B transcriptional repressor)
- PRNP (prion protein (Kanno blood group))
- MAPT (microtubule associated protein tau)
- ACE (angiotensin I converting enzyme)
- FMR1 (fragile X messenger ribonucleoprotein 1)
- TF (transferrin)
- NTF3 (neurotrophin 3)
- GRID1 (glutamate ionotropic receptor delta type subunit 1)
- CYP19A1 (cytochrome P450 family 19 subfamily A member 1)
- PCM1 (pericentriolar material 1)
- GJC3 (gap junction protein gamma 3)
- SLC6A4 (solute carrier family 6 member 4)
- MKI67 (marker of proliferation Ki-67)
- F2R (coagulation factor II thrombin receptor)
- BDNF (brain derived neurotrophic factor)
- LRRK2 (leucine rich repeat kinase 2)
- PINK1 (PTEN induced kinase 1)
- PRKN (parkin RBR E3 ubiquitin protein ligase)
- SOD2 (superoxide dismutase 2)
- DISC1 (DISC1 scaffold protein)
- SGCE (sarcoglycan epsilon)
- BCL2 (BCL2 apoptosis regulator)
- FLNA (filamin A)
- IL6 (interleukin 6)
- MYC (MYC proto-oncogene, bHLH transcription factor)
- CR1 (complement C3b/C4b receptor 1 (Knops blood group))
- CNNM2 (cyclin and CBS domain divalent metal cation transport mediator 2)
- ESR1 (estrogen receptor 1)
- BCL2L1 (BCL2 like 1)
- NPY (neuropeptide Y)
- ABCA1 (ATP binding cassette subfamily A member 1)
- ICAM1 (intercellular adhesion molecule 1)
- SLC6A15 (solute carrier family 6 member 15)
- DAOA (D-amino acid oxidase activator)
- TOR1A (torsin family 1 member A)
- SHH (sonic hedgehog signaling molecule)
- CHRNA4 (cholinergic receptor nicotinic alpha 4 subunit)
- RGS4 (regulator of G protein signaling 4)
- NRGN (neurogranin)
- DRD4 (dopamine receptor D4)
- GRN (granulin precursor)
- HTR1A (5-hydroxytryptamine receptor 1A)
- NBEAL2 (neurobeachin like 2)
- BCL6 (BCL6 transcription repressor)
- GFAP (glial fibrillary acidic protein)
